# PAK1 (p21 (RAC1) activated kinase 1)

Organism: Homo sapiens
Source: PTMsigDB
Category: kinase substrate sites curated by PhosphoSitePlus

Substrates and sites (48):
- ARHGDIA (Rho GDP dissociation inhibitor alpha): S174; S101; S176
- ARHGEF2 (Rho/Rac guanine nucleotide exchange factor 2): S886; S885
- ARPC1B (actin related protein 2/3 complex subunit 1B): T21
- ATG5 (autophagy related 5): T101
- AURKA (aurora kinase A): S342; T288
- BAD (BCL2 associated agonist of cell death): S99; S75; S118; S74; S134
- BRAF (B-Raf proto-oncogene, serine/threonine kinase): S446
- CRK (CRK proto-oncogene, adaptor protein): S41
- CTBP1 (C-terminal binding protein 1): S158
- CTNNB1 (catenin beta 1): S675; S552
- CTTN (cortactin): S405; S113; S418
- DYNLL1 (dynein light chain LC8-type 1): S88
- ELF3 (E74 like ETS transcription factor 3): S207
- ESR1 (estrogen receptor 1): S305
- FLNA (filamin A): S2292; S2152; S2370
- FXR1 (FMR1 autosomal homolog 1): S420
- GDI2 (GDP dissociation inhibitor 2): T248; S382
- GIT1 (GIT ArfGAP 1): S700; S508
- GNAZ (G protein subunit alpha z): S16
- HACE1 (HECT domain and ankyrin repeat containing E3 ubiquitin protein ligase 1): S385
- ILK (integrin linked kinase): S246; T173
- ITGB3BP (integrin subunit beta 3 binding protein): S28
- KIF2C (kinesin family member 2C): S111; S192
- LIMK1 (LIM domain kinase 1): T508
- MAP2K1 (mitogen-activated protein kinase kinase 1): S298
- MAP3K1 (mitogen-activated protein kinase kinase kinase 1): S67
- MORC2 (MORC family CW-type zinc finger 2): S739
- MYL9 (myosin light chain 9): S20
- MYLK (myosin light chain kinase): S1772
- NF2 (NF2, moesin-ezrin-radixin like (MERLIN) tumor suppressor): S518
- NLRP3 (NLR family pyrin domain containing 3): S198; T659; S163
- P68431: S10
- PA2G4 (proliferation-associated 2G4): T261
- PAK1 (p21 (RAC1) activated kinase 1): S204; S199; S144; T423
- PCBP1 (poly(rC) binding protein 1): T60; T127
- PGAM1 (phosphoglycerate mutase 1): S23; S118
- PGM1 (phosphoglucomutase 1): T467
- PLK1 (polo like kinase 1): S49
- PREX2 (phosphatidylinositol-3,4,5-trisphosphate dependent Rac exchange factor 2): S1107
- PXN (paxillin): S258; S272
- RAF1 (Raf-1 proto-oncogene, serine/threonine kinase): S339; S338
- RUNX3 (RUNX family transcription factor 3): T209
- SNAI1 (snail family transcriptional repressor 1): S246
- SNAI2 (snail family transcriptional repressor 2): S251
- SPEN (spen family transcriptional repressor): T3568; S3486
- STMN1 (stathmin 1): S38; S16
- TBCB (tubulin folding cofactor B): S128; S65
- VIM (vimentin): S56
